Gene set: HDAC2
Organism: Homo sapiens
Source: Harmonizome dataset Hub Proteins Protein-Protein Interactions
Set type: hub protein
Association: protein-hub protein associations from aggregated protein-protein interaction data
Measurement: association by data aggregation
histone deacetylase 2. This gene product belongs to the histone deacetylase family. Histone deacetylases act via the formation of large multiprotein complexes, and are responsible for the deacetylation of lysine residues at the N-terminal regions of core histones (H2A, H2B, H3 and H4). This protein forms transcriptional repressor complexes by associating with many different proteins, including YY1, a mammalian zinc-finger transcription factor. Thus, it plays an important role in transcriptional regulation, cell cycle progression and developmental events. Alternative splicing results in multiple transcript variants. [provided by RefSeq, Apr 2010] (NCBI Entrez Gene Database, 3066)
Link: http://www.ncbi.nlm.nih.gov/gene/3066

Genes (209):
ALL1, ANTXR1, APPL1, ARID4A, ARID4B, ARRB2, ATR, AURKA, BANF1, BAZ1B, BCL11B, BCL6, BRCA1, BRMS1, BRMS1L, BUB3, CABIN1, CBFA2T3, CBX7, CCND1, CDC20, CDH1, CDK7, CDKN1A, CDYL,
CEBPA, CHD3, CHD4, CHD5, CIAO1, CIITA, CIRSR, CREB1, CREBBP, CSNK1E, CSNK2A1, CSNK2A2, CTBP1, CTBP2, DAXX, DDX20, DEK, DMAP1, DNMT1, DNMT3B, DYNLL1, EED, EID2, ESCO2, ESR1,
EZH2, FKBP3, FOXP3, GATAD2A, GATAD2B, GLI1, GSE1, GTF2I, H3C1, HCFC1, HDAC1, HDAC10, HDAC2, HDAC7, HELLS, HIF1A, HIF1AN, HMG20B, HOPX, HOXA11, HR, HSF1, HSPA4, IFRD1, IKBKE,
IKZF1, IKZF2, IKZF3, IKZF4, ING1, ING2, IRS1, KDM1A, KDM5A, KDM5C, KLF4, KLF5, LMO4, MAD1L1, MAF, MAFK, MBD2, MBD3, MBD3L1, MBD3L2, MBTPS1, MECP2, MEN1, MIER1, MORF4L1,
MORF4L2, MTA1, MTA2, MTA3, MXD1, MYBL2, MYC, MYCN, NANOG, NCOR2, NFKB1, NFKBIA, NPM1, NR2E1, NR3C1, NRIP1, NSD2, OVOL1, PA2G4, PADI4, PARP1, PELP1, PHB2, PHF21A, PIAS4,
PML, PPARD, PPP1R8, PRDM1, PTMA, RARA, RB1, RBBP4, RBBP7, RBL1, RBP1, RCOR1, RELA, REPIN1, RERE, REST, RFX5, RFXANK, RUNX1, RUNX1T1, RUNX3, RUVBL2, SALL1, SAP130, SAP25,
SAP30, SAP30L, SATB1, SERPINH1, SETDB1, SFPQ, SIN3A, SIN3B, SMAD2, SMAD7, SMARCA2, SMARCA4, SMARCA5, SMARCB1, SMARCC1, SMARCC2, SMARCE1, SMC3, SMN1, SMYD1, SNAI1, SNAI2, SNAI3, SNW1, SOX2,
SP1, SP3, SPEN, SS18L1, STAT3, SUDS3, SUMO2, SUV39H1, SYK, TAB2, TAF6, TAL1, TBX3, TCF19, TCF3, TFCP2, THRA, THRB, TOP2A, TOP2B, TP53, UHRF1, VDR, VHL, YY1,
ZBTB16, ZBTB7A, ZEB2, ZFPM2, ZMYM2, ZMYM3, ZNF217, ZNF318, ZNF461
